Organism: Homo sapiens
Source: ChEA3 tissue library, fibroblast
Content: genes co-expressed with the factor in samples of this tissue

Co-expressed genes (300):
RP11-132G19.3, BMS1P19, AC005300.5, VPS53, CDC42P1, RP11-1174L13.2, RP11-351I21.6, ATXN2, M1AP, TRBJ2-1, ZNF385C, SPINK9, KMT2E, ANKRD36, RP11-47I22.4, NSRP1, MARK3P3, TRBJ2-2, MRNIP, CLDN20, SMC5, MT-ND6, VPS26AP1, RP11-449H3.3, AKAP9,
GOLGA4, ARID4B, RP11-432F4.2, FAM149B1, DEGS2, AC079807.3, AP000769.1, SRPK2P1, MTRFR, CCDC174, CCDC59, SNRNP35, TMEM184A, B3GALT2, CXorf38, MCF2L2, RP11-485M7.1, PIPSL, CAPS, AC141586.5, GGNBP2, CNTD1, PRR14L, TYW5, EIF2S2P4,
PAICSP6, ZNF264, ESF1, BAZ1A, CD72, ATP9B, RP1-7G5.5, BMS1P1, RP11-54D18.4, ARG2, ZNF766, NOTCH2NLA, SLC39A4, RP11-234N17.1, RP11-167N24.3, HIGD1AP9, FAM110A, RRAGC, MAB21L3, BAZ2B, PRRC2C, MTND6P4, CCDC74BP1, TRBJ2-2P, OPHN1,
PPP1R12A, RPL23AP95, CCNT2P1, RPL35A, MTND6P3, HERC2P5, EPC1, AIRE, KMT2A, TM2D3, SRRM1, SMG1P1, HERC2P8, TAOK1, CAPN12, CMTM7, TIGD1, POLR1G, KB-1027C11.4, NOPCHAP1, NFAT5, CCDC107, ZNF471, INTU, NAIP,
GLUD1P5, AAK1, BOD1L1, BPTF, FIP1L1, CCDC144BP, CIMIP2A, ZC3H13, EVI5, AHI1, SRRM1P3, AC018892.3, NPB, IKZF3, MIPOL1, PLD4, PGAM1P7, SLCO1A2, RNPC3, MGA, ZNF460, ADAM21, LRIG2, ARL5C, ROCK2,
THOC2, PLTP, GS1-309P15.4, HSPE1P2, UPF3AP3, PCDHA4, GS1-393G12.13, GAPVD1, EIF5B, TAF10, BOLA2, RPS6KA5, POTEC, AGO3, AKAP13, LCOR, KRTAP2-3, CFAP69, BTF3P6, CWF19L2, RP11-341D18.2, MTCO2P12, ST3GAL6, UQCC2, ZNF207,
TCAF2, MYLK3, ZNF587, KMT2C, PURA, ZNF548, RP11-346I3.2, NKTR, CH17-472G23.2, LRCH3, DLEC1, ADAM32, MARK3, SSH2, DRC8, DDTL, ANKRD12, BANF2, SEC62, GCC2, FBXO15, MDM4, DHRS7B, LRTOMT, ZNF562,
OR2A25, RP11-315D16.2, BRWD1, RRP15, ASTN2, EFHC1, EME1, ANKRD17, PRPF38B, KCNH6, GOLGB1, RBM14-RBM4, UBN2, REL, PPP5D1P, TREH, SLC9B1, ODF2L, ANKRD36BP2, ZNF576, RP11-101O6.2, PCSK7, RP1-37E16.12, GTF2F2, SRD5A3,
SIRAL1, MXD3, TTC16, ZNF154, PMFBP1, ATRX, CIITA, FAM193A, KIR3DX1, FAM221A, RPL13AP6, C4BPB, TAX1BP1, AC092641.2, KPNA5, FBXL20, LDLRAD2, PIAS2, SDCCAG8, KIAA1328, NRG1, SUPT4H1, ZFP14, AGAP4, MACF1,
CTD-2228K2.2, RAD50, ENOSF1, NEK5, PRPF40A, RPSAP52, ANKRD37, PAICSP5, RPL12P44, SNRPGP8, CNKSR3, SENP6, TMEM79, RSRC2, PIAS1, SMC3, PCDHGA8, LSMEM2, TAF13, MBD5, CCL22, EIF4A1P13, NEMF, CFLAR, RBM25,
HINFP, GOSR1, MTRNR2L10, EIF2S2, RNF115, ATP6V0E1, ARPC5L, ADAMTSL3, FRK, ZBTB8B, ZNG1A, RBM28, ZNF844, RP3-477M7.5, SLC5A2, MRPL51, TBC1D8B, TTC19, RP11-345J4.5, ZBED6, CHRNE, AC007192.4, PTPN3, FTH1P4, ZNF292,
FAM228B, ATP10B, SMG1P3, PTPN14, CLDN22, EPB41L4A, DZIP1, BRD10, TMEM212, CHD2, CTCFL, FABP5P12, RP11-177B4.1, RP11-77O7.1, MTRNR2L1, VPS13C, GPR62, NPIPB4, ZNF37A, HELZ, ERVW-1, CCDC125, CHD9, ZNF160, NEDD4

Transcription factor: HMBOX1 (homeobox containing 1)
